microRNA set: tyrosine metabolic process (GO:0006570)
Species: Mus musculus
Database: miEAA, GO Annotations indirect mature

microRNAs (9):
mmu-miR-15a-5p, mmu-miR-466f-3p, mmu-miR-466c-3p, mmu-miR-466o-3p, mmu-miR-1b-5p, mmu-miR-466m-3p, mmu-miR-124-3p, mmu-miR-466p-3p, mmu-miR-466b-3p
